heart morphogenesis
Xenopus tropicalis, Gene Ontology annotations

The developmental process in which the heart is generated and organized. The heart is a hollow, muscular organ, which, by contracting rhythmically, keeps up the circulation of the blood.

Identifier: GO:0003007
Parent terms: is a animal organ morphogenesis; part of heart development
Child terms with annotated genes: embryonic heart tube morphogenesis (7); cardiac chamber morphogenesis (2); cardiac muscle tissue morphogenesis (5); cardiac epithelial to mesenchymal transition (1)
Aspect: biological process
Evidence codes: IBA biological aspect of ancestor; IEA electronic annotation; ISS sequence or structural similarity

Genes annotated directly (1):
- wnt11 (Wnt family member 11): acts upstream of or within, ISS

Genes annotated directly: acts upstream of or within, IEA (9):
LOC105948415 notch3 nrg1 speg hmcn1 fat4 dchs2 obscn dchs1

Genes annotated directly: involved in, IBA (10):
- bmp2 (bone morphogenetic protein 2)
- bmp4 (bone morphogenetic protein 4)
- ccm2l (CCM2 like scaffold protein)
- chd7 (chromodomain helicase DNA binding protein 7)
- mesp2 (mesoderm posterior bHLH transcription factor 2)
- mespa (mesoderm posterior homolog A)
- mespb (mesoderm posterior homolog B)
- nipbl (NIPBL, cohesin loading factor)
- tbxt (T-box transcription factor T)
- tbxt.2 (T-box transcription factor T gene 2)

Further genes annotated to more specific terms (13):
- ccdc40 (coiled-coil domain 40 molecular ruler complex subunit)
- cemip2 (cell migration inducing hyaluronidase 2)
- ctnnd1 (catenin delta 1)
- foxn4 (forkhead box N4)
- LOC101731483
- LOC108648942
- mybpc3 (myosin binding protein C3)
- mylk2 (myosin light chain kinase 2)
- olfm1 (olfactomedin 1)
- setdb2 (SET domain bifurcated 2)
- tbx5 (T-box 5)
- tcap (titin-cap)
- ttn (titin)
